Methanogenium organophilum: curated Gene Ontology annotations
Source: UniProt-GOA
Evidence codes: EXP inferred from experiment

8-hydroxy-5-deazaflavin:NADPH oxidoreductase activity (molecular function, GO:0102261)
- fno (F420-dependent NADP reductase): enables, EXP PMID:9325428
